Curated Gene Ontology annotations of one organism
Evidence codes: ISS sequence or structural similarity

social behavior (biological process, GO:0035176)
- Gp-9 (Pheromone-binding protein Gp-9): involved in, ISS

extracellular region (cellular component, GO:0005576)
- Gp-9: located in, ISS

Organism: Solenopsis n. sp. JP-2002
